GO term: DNA topological change
Species: Schizosaccharomyces pombe
Database: Gene Ontology annotations
Description: The process in which a transformation is induced in the topological structure of a double-stranded DNA helix, resulting in a change in linking number.
Identifier: GO:0006265
Parent terms: is a DNA metabolic process; is a DNA conformation change
Aspect: biological process
Evidence codes: IBA biological aspect of ancestor; IDA direct assay; IEA electronic annotation; IGI genetic interaction; IMP mutant phenotype

Genes annotated directly (5):
- orc4 (origin recognition complex subunit Orc4): involved in, IDA PMID:15598736
- tdp1 (tyrosyl-DNA phosphodiesterase 1): involved in, IMP PMID:22084197
- top1 (DNA topoisomerase I): involved in, IMP PMID:6090122; IEA; IBA
- top2 (DNA topoisomerase II): involved in, IMP PMID:15957215; IGI with SGD:S000005032 PMID:3023070; IMP PMID:6090122; IEA
- top3 (DNA topoisomerase III): involved in, IEA; IBA
